SOTICLESTAT
Homo sapiens, Probes & Drugs

Targets (5):
- CYP2C19 (cytochrome P450 family 2 subfamily C member 19): biochemical pActivity 4.85
- CYP2C8 (cytochrome P450 family 2 subfamily C member 8): biochemical pActivity 4.21
- CYP2C9 (cytochrome P450 family 2 subfamily C member 9): biochemical pActivity 4.72
- CYP3A4 (cytochrome P450 family 3 subfamily A member 4): biochemical pActivity 5.18
- CYP46A1 (cytochrome P450 family 46 subfamily A member 1): inhibitor; biochemical pActivity 8.35; cellular pActivity 8.13; drug target
